GO0051098 regulation of binding
Mus musculus, miEAA, miRWalk GO mature

microRNAs (11):
mmu-miR-136-5p, mmu-miR-24-3p, mmu-miR-27b-3p, mmu-miR-324-3p, mmu-miR-7b-5p, mmu-miR-122-5p, mmu-miR-15a-5p, mmu-miR-455-3p, mmu-miR-18a-5p, mmu-miR-23b-3p, mmu-miR-140-5p
